Zu cristatus: curated Gene Ontology annotations
Source: UniProt-GOA
Evidence codes: ISS sequence or structural similarity

mitochondrial inner membrane (cellular component, GO:0005743)
- mt-cyb (Cytochrome b): located in, ISS
